# citalopram

Organism: Homo sapiens
Source: Harmonizome dataset GAD Gene-Disease Associations
Set type: disease
Association: gene-disease associations curated from genetic association studies
Measurement: genetic association by data aggregation from genome-wide association and other genetic association studies

A racemate comprising equimolar amounts of (R)-citalopram and its enantiomer, escitalopram. It is used as an antidepressant, although only escitalopram is active. (Chemical Entities of Biological Interest Ontology, CHEBI_3723)

Genes (12):
TPH2, CYP3A4, TPH1, CYP2C19, CYP2D6, RORA, CYP3A5, MAOA, ABCB1, HTR1A, NOL4, HTR2A
